Organism: Saccharomyces cerevisiae S288C
Source: Gene Ontology annotations
Aspect: biological process
Evidence codes: IBA biological aspect of ancestor; IDA direct assay; IEA electronic annotation; IGI genetic interaction; IMP mutant phenotype; IPI physical interaction

Genes annotated directly (4):
- SLN1 (histidine kinase): involved in, IDA PMID:8808622; IEA
- SSK1 (mitogen-activated protein kinase kinase kinase SSK1): involved in, IDA PMID:8808622; IBA
- SSK2 (mitogen-activated protein kinase kinase kinase SSK2): involved in, IGI with SLN1 PMID:9482735; IGI with SSK1 PMID:9482735; IPI with SSK1 PMID:9482735
- YPD1 (Ypd1p): involved in, IDA PMID:8808622; IMP PMID:8808622; IEA

GO term: osmosensory signaling via phosphorelay pathway
The series of molecular signals generated in response to osmotic change, as mediated through a phosphorelay system. In S.cerevisiae, the osmosensor is the histidine kinase Sln1.
Identifier: GO:0007234
Synonyms: osmolarity sensing via two-component system; osmolarity signaling pathway via two-component system; osmolarity signalling pathway via two-component system; osmosensory signalling pathway via two-component system; signal transduction during osmotic stress via two-component system
Parent terms: is a phosphorelay signal transduction system; is a osmosensory signaling pathway
